GO term: CBM complex
Species: Canis lupus familiaris
Database: Gene Ontology annotations
Description: A protein complex comprising Bcl10, MALT1 and a CARD domain-containing protein (CARD9, CARD10 or CARD11); plays a role in signal transduction during NF-kappaB activation.
Identifier: GO:0032449
Synonyms: CARMA1-BCL10-Malt1 complex
Parent terms: is a intracellular protein-containing complex
Aspect: cellular component
Evidence codes: IBA biological aspect of ancestor; IEA electronic annotation

Genes annotated directly (5):
- BCL10 (BCL10 immune signaling adaptor): part of, IBA; IEA
- CARD11 (caspase recruitment domain family member 11): part of, IEA
- CARD14 (caspase recruitment domain family member 14): part of, IEA
- CARD9 (caspase recruitment domain family member 9): part of, IBA; IEA
- MALT1 (MALT1 paracaspase): part of, IEA
